Relations of Homo sapiens DSC1 in curated interaction databases, through Pathway Commons

DSC1 interacts with ACE2 (BioGRID) [PMID 36057605]; ANXA2 (BioGRID) [PMID 24981860]; APBB1 (IntAct) [PMID 24284412]; ARG1 (BioGRID) [PMID 24981860]; ATG101 (IntAct/BioGRID) [PMID 20562859]; AZGP1 (BioGRID) [PMID 24981860]; BCAR1 (IntAct) [PMID 28007913]; BIRC3 (BioGRID) [PMID 30948266]; BLMH (BioGRID) [PMID 24981860]; BTRC (BioGRID) [PMID 37689310]; C18orf21 (BioGRID) [PMID 33961781]; CASP14 (BioGRID) [PMID 24981860]; CCNF (BioGRID) [PMID 33729478, 36114006]; CD274 (BioGRID) [PMID 32941674]; CD81 (IntAct) [PMID 32900848]; CDC20 (BioGRID) [PMID 23443559]; CDK2 (BioGRID) [PMID 21319273]; CDSN (BioGRID) [PMID 24981860]; CEP57 (BioGRID) [PMID 23443559]; CEP76 (BioGRID) [PMID 23443559]; CFTR (IntAct/BioGRID) [PMID 26618866, 31324722, 36012204]; CHD4 (BioGRID) [PMID 28977666]; CHMP4C (BioGRID) [PMID 31586073]; COP1 (BioGRID) [PMID 37689310]; CRK (BioGRID) [PMID 19380743].
DSC1 interacts with CTSB (BioGRID) [PMID 26208400]; CUL4A (BioGRID) [PMID 32235678]; CYLD (BioGRID) [PMID 27591049]; DCAF12 (BioGRID) [PMID 37689310]; DCAF13 (BioGRID) [PMID 37689310]; DCAF17 (BioGRID) [PMID 37689310]; DCAF7 (BioGRID) [PMID 37689310]; DDR2 (IntAct/BioGRID) [PMID 35384245]; DDX24 (BioGRID) [PMID 35864588]; DDX39B (BioGRID) [PMID 32989256]; DDX3X (BioGRID) [PMID 34445801]; DLD (IntAct/BioGRID) [PMID 29128334]; DSG1 (IntAct/BioGRID) [PMID 9606214, 19136012, 24981860]; DSG2 (BioGRID/HPRD) [PMID 9214392]; DSP (BioGRID/HPRD) [PMID 9606214, 24981860]; FABP5 (BioGRID) [PMID 24981860]; FANCD2 (BioGRID) [PMID 31180492]; FHIP1A (IntAct) [PMID 34882091]; FLG2 (BioGRID) [PMID 24981860]; FNDC3A (BioGRID) [PMID 32963011]; GOSR1 (BioGRID) [PMID 20562859]; GRK7 (BioGRID) [PMID 33961781]; GSDMA (BioGRID) [PMID 24981860]; HNF1A (BIND) [PMID 14988562]; HSF1 (BioGRID) [PMID 36339263].
DSC1 interacts with HSPA8 (BioGRID) [PMID 32687490]; HULC (BioGRID) [PMID 32572027]; JUP (BioGRID/HPRD) [PMID 9606214, 14673151, 24981860]; KIF23 (BioGRID) [PMID 31586073]; KPLCE (BioGRID) [PMID 24981860]; KPRP (BioGRID) [PMID 24981860]; KRT17 (BioGRID) [PMID 29859926]; LAMB1 (BioGRID) [PMID 33961781]; LRRK2 (IntAct) [PMID 31046837]; MAPK7 (IntAct/BioGRID) [PMID 23602568]; MCM2 (BioGRID) [PMID 25963833]; MCM5 (BioGRID) [PMID 25963833]; METTL14 (IntAct/BioGRID) [PMID 29507755]; METTL3 (IntAct/BioGRID) [PMID 29507755]; MYC (BioGRID) [PMID 29467282, 35013218, 36424410]; MYCN (BioGRID) [PMID 35013218]; NAA40 (BioGRID) [PMID 33916271]; NCBP1 (IntAct) [PMID 32960270]; NCBP2 (IntAct) [PMID 32960270]; NEIL3 (BioGRID) [PMID 35031058]; NEK2 (BioGRID) [PMID 29863498]; NF2 (BioGRID) [PMID 26549023]; NFX1 (BioGRID) [PMID 31059266]; NLRP7 (BioGRID) [PMID 33838681]; NTRK1 (BioGRID) [PMID 25921289].
DSC1 interacts with NUP43 (BioGRID) [PMID 37689310]; PIK3CA (IntAct/BioGRID) [PMID 34591612]; PINK1 (BioGRID) [PMID 31300519]; PKP1 (BioGRID/HPRD) [PMID 14673151, 24981860]; PKP2 (BioGRID/HPRD) [PMID 11790773]; PKP3 (BIND/BioGRID/HPRD) [PMID 12707304]; PLK1 (IntAct/BioGRID) [PMID 26496610]; PMVK (BioGRID) [PMID 35271311]; POC5 (IntAct) [PMID 30845169]; PRDM14 (BioGRID) [PMID 29178343]; PRKAB1 (BioGRID) [PMID 20562859]; RANBP9 (BioGRID) [PMID 34383978]; RBBP7 (BioGRID) [PMID 37689310]; RND1 (BioGRID) [PMID 31871319]; RNF4 (BioGRID) [PMID 29180619]; RNF8 (BioGRID) [PMID 35831895]; S100A14 (BioGRID) [PMID 24981860]; SERPINB12 (BioGRID) [PMID 24981860]; SLCO4C1 (BioGRID) [PMID 33961781]; SLX4 (IntAct) [PMID 19596235]; STAG1 (BioGRID) [PMID 31010829]; TARDBP (BioGRID) [PMID 20020773]; TBC1D4 (BioGRID) [PMID 33961781]; TGM3 (BioGRID) [PMID 24981860]; TLE2 (BioGRID) [PMID 37689310].
DSC1 interacts with TNIP1 (BioGRID) [PMID 36898370]; TP53 (BioGRID) [PMID 32807901]; TRIM67 (BioGRID) [PMID 36215168]; TUBG1 (BioGRID) [PMID 23443559]; UBASH3B (IntAct/BioGRID) [PMID 19380743]; UBQLN2 (BioGRID) [PMID 30442662]; UBXN1 (BioGRID) [PMID 26389662]; UCHL5 (BioGRID) [PMID 21800051]; USP1 (IntAct/BioGRID) [PMID 19615732]; USP13 (BioGRID) [PMID 33334891]; WEE2-AS1 (BioGRID) [PMID 36123327]; ZC3H18 (BioGRID) [PMID 29298432]; ZC3HC1 (BioGRID) [PMID 33961781]; ZDHHC19 (BioGRID) [PMID 33961781]; ZNF598 (BioGRID) [PMID 28685749]; ZRANB1 (BioGRID) [PMID 35944360]; ZUP1 (BioGRID) [PMID 29563501].